fumarate transport
Macaca mulatta, Gene Ontology annotations

The directed movement of fumarate into, out of or within a cell, or between cells, by means of some agent such as a transporter or pore.

Identifier: GO:0015741
Parent terms: is a C4-dicarboxylate transport
Aspect: biological process
Evidence codes: IBA biological aspect of ancestor; IEA electronic annotation

Genes annotated directly (2):
- SLC13A2 (solute carrier family 13 member 2): involved in, IBA; IEA
- SLC13A5 (solute carrier family 13 member 5): involved in, IEA; IBA
